Organism: Homo sapiens
Source: Alliance of Genome Resources disease annotations
Evidence codes: IAGP association of genotype and phenotype

Associated genes (1):
- IKBKB (inhibitor of nuclear factor kappa B kinase subunit beta): implicated, IAGP

Disease: immunodeficiency 15B
A severe combined immunodeficiency characterized by onset in infancy of life-threatening bacterial, fungal, and viral infections, failure to thrive, impaired differentiation and activation of immune cells, and hypo- or agammaglobulinemia but relatively normal B and T cell numbers that has material basis in homozygous or compound heterozygous mutation in the IKBKB gene on chromosome 8p11.21.
Identifier: DOID:0111959
Synonyms: IMD15B; SEVERE COMBINED IMMUNODEFICIENCY DUE TO IKK2 DEFICIENCY
Parent terms: is a autosomal recessive disease; is a severe combined immunodeficiency; is a IMMUNODEFICIENCY 15
